# glutamyl-tRNA aminoacylation

Organism: Nakaseomyces glabratus CBS 138
Source: Gene Ontology annotations
Aspect: biological process
Evidence codes: IEA electronic annotation

The process of coupling glutamate to glutamyl-tRNA, catalyzed by glutamyl-tRNA synthetase. The glutamyl-tRNA synthetase is a class-I synthetase. The activated amino acid is transferred to the 2'-OH group of a glutamic acid-accetping tRNA. The 2'-O-aminoacyl-tRNA will ultimately migrate to the 3' position via transesterification.

Genes annotated directly (2):
- CAGL0F01133g: acts upstream of or within, IEA
- CAGL0C01947g: acts upstream of or within, IEA

Identifier: GO:0006424
Parent terms: is a tRNA aminoacylation for protein translation
